GO term: organophosphate ester transport
Species: Canis lupus familiaris
Database: Gene Ontology annotations
Description: The directed movement of organophosphate esters into, out of or within a cell, or between cells, by means of some agent such as a transporter or pore. Organophosphate esters are small organic molecules containing phosphate ester bonds.
Identifier: GO:0015748
Parent terms: is a transport
Child terms with annotated genes: nucleotide transport (35); hexose phosphate transport (3); phosphoenolpyruvate transport (1); nucleotide-sugar transmembrane transport (14); coenzyme A transport (2); phospholipid transport (82); fatty-acyl-CoA transport (3); thiamine pyrophosphate transmembrane transport (2)
Aspect: biological process
Evidence codes: IEA electronic annotation

Genes annotated directly (1):
- P2RX7 (purinergic receptor P2X 7): involved in, IEA

Further genes annotated to more specific terms (137):
- A0A8I3MJC5
- A0A8I3NRR9
- A0A8I3PY06
- A0A8I3Q5C3
- ABCA1 (ATP binding cassette subfamily A member 1)
- ABCA7 (ATP binding cassette subfamily A member 7)
- ABCB1 (ATP binding cassette subfamily B member 1)
- ABCB4 (ATP binding cassette subfamily B member 4)
- ABCC1 (ATP binding cassette subfamily C member 1)
- ABCC11 (ATP binding cassette subfamily C member 11)
- ABCC5 (ATP binding cassette subfamily C member 5)
- ABCC6 (ATP binding cassette subfamily C member 6)
- ABCD1 (ATP binding cassette subfamily D member 1)
- ANO4 (anoctamin 4)
- ANO6 (anoctamin 6)
- ANO7 (anoctamin 7)
- ANO9 (anoctamin 9)
- APOA1 (apolipoprotein A1)
- APOA2 (apolipoprotein A2)
- APOA4 (apolipoprotein A4)
- APOA5 (apolipoprotein A5)
- APOC2 (apolipoprotein C2)
- APOE (apolipoprotein E)
- ATG9B (autophagy related 9B)
- ATP10A (ATPase phospholipid transporting 10A (putative))
- ATP10B (ATPase phospholipid transporting 10B (putative))
- ATP10D (ATPase phospholipid transporting 10D (putative))
- ATP11A (ATPase phospholipid transporting 11A)
- ATP11B (ATPase phospholipid transporting 11B (putative))
- ATP11C (ATPase phospholipid transporting 11C)
- ATP8A1 (ATPase phospholipid transporting 8A1)
- ATP8A2 (ATPase phospholipid transporting 8A2)
- ATP8B1 (ATPase phospholipid transporting 8B1)
- ATP8B2 (ATPase phospholipid transporting 8B2)
- ATP8B4 (ATPase phospholipid transporting 8B4 (putative))
- ATP9A (ATPase phospholipid transporting 9A (putative))
- ATP9B (ATPase phospholipid transporting 9B (putative))
- CALHM1 (calcium homeostasis modulator 1)
- CALHM3 (calcium homeostasis modulator 3)
- CALHM4 (calcium homeostasis modulator family member 4)
- CALHM5 (calcium homeostasis modulator family member 5)
- CALHM6 (calcium homeostasis modulator family member 6)
- CDC50A (cell division cycle 50 P4-ATPase accessory subunit A)
- CDC50B (cell division cycle 50 P4-ATPase accessory subunit B)
- CDC50C (CDC50 family member C)
- CLPTM1L (CLPTM1 like)
- CPTP (ceramide-1-phosphate transfer protein)
- ELSPBP1 (epididymal sperm binding protein 1)
- EPG5 (ectopic P-granules 5 autophagy tethering factor)
- ESYT1 (extended synaptotagmin 1)
- GLTP (glycolipid transfer protein)
- GLTPD2 (glycolipid transfer protein domain containing 2)
- LOC100688853 (phospholipid scramblase 1-like)
- LOC486036 (ATPase, aminophospholipid transporter, class I, type 8A, member 2-like)
- LOC486082 (XK-related protein 6)
- LOC490131 (calcium-binding mitochondrial carrier protein SCaMC-1-like)
- LOC611901 (phospholipid-transporting ATPase FetA-like)
- LRRC8A (leucine rich repeat containing 8 VRAC subunit A)
- LRRC8E (leucine rich repeat containing 8 VRAC subunit E)
- MFSD2A (MFSD2 lysolipid transporter A, lysophospholipid)
- MTTP (microsomal triglyceride transfer protein)
- OSBP (oxysterol binding protein)
- OSBPL10 (oxysterol binding protein like 10)
- OSBPL11 (oxysterol binding protein like 11)
- OSBPL5 (oxysterol binding protein like 5)
- OSBPL9 (oxysterol binding protein like 9)
- PANX1 (pannexin 1)
- PITPNA (phosphatidylinositol transfer protein alpha)
- PITPNB (phosphatidylinositol transfer protein beta)
- PITPNC1 (phosphatidylinositol transfer protein cytoplasmic 1)
- PITPNM2 (phosphatidylinositol transfer protein membrane associated 2)
- PITPNM3 (PITPNM family member 3)
- PLEKHA8 (pleckstrin homology domain containing A8)
- PLSCR1 (phospholipid scramblase 1)
- PLSCR3 (phospholipid scramblase 3)
- PLSCR4 (phospholipid scramblase 4)
- PLSCR5 (phospholipid scramblase family member 5)
- PLTP (phospholipid transfer protein)
- PRELID1 (PRELI domain containing 1)
- PRELID2 (PRELI domain containing 2)
- PRELID3B (PRELI domain containing 3B)
- SCARB2 (scavenger receptor class B member 2)
- SERINC3 (serine incorporator 3)
- SERINC5 (serine incorporator 5)
- SHOC2 (SHOC2 leucine rich repeat scaffold protein)
- SLC17A9 (solute carrier family 17 member 9)
- SLC25A17 (solute carrier family 25 member 17)
- SLC25A19 (solute carrier family 25 member 19)
- SLC25A23 (solute carrier family 25 member 23)
- SLC25A31 (solute carrier family 25 member 31)
- SLC25A32 (solute carrier family 25 member 32)
- SLC25A33 (solute carrier family 25 member 33)
- SLC25A35 (solute carrier family 25 member 35)
- SLC25A36 (solute carrier family 25 member 36)
- SLC25A4 (solute carrier family 25 member 4)
- SLC25A41 (solute carrier family 25 member 41)
- SLC25A42 (solute carrier family 25 member 42)
- SLC25A47 (solute carrier family 25 member 47)
- SLC25A5 (solute carrier family 25 member 5)
- SLC25A51 (solute carrier family 25 member 51)
- SLC25A53 (solute carrier family 25 member 53)
- SLC25A6 (solute carrier family 25 member 6)
- SLC33A1 (solute carrier family 33 member 1)
- SLC35A1 (solute carrier family 35 member A1)
- SLC35A2 (solute carrier family 35 member A2)
- SLC35A3 (solute carrier family 35 member A3)
- SLC35A4 (solute carrier family 35 member A4)
- SLC35A5 (solute carrier family 35 member A5)
- SLC35B1 (solute carrier family 35 member B1)
- SLC35B2 (solute carrier family 35 member B2)
- SLC35B3 (solute carrier family 35 member B3)
- SLC35B4 (solute carrier family 35 member B4)
- SLC35C1 (solute carrier family 35 member C1)
- SLC35D1 (solute carrier family 35 member D1)
- SLC35D2 (solute carrier family 35 member D2)
- SLC35D3 (solute carrier family 35 member D3)
- SLC35D4 (solute carrier family 35 member D4)
- SLC35G6 (solute carrier family 35 member G6)
- SLC35H1 (solute carrier family 35 member H1)
- SLC37A1 (solute carrier family 37 member 1)
- SLC37A2 (solute carrier family 37 member 2)
- SLC37A4 (solute carrier family 37 member 4)
- SLC44A4 (solute carrier family 44 member 4)
- SLC46A2 (solute carrier family 46 member 2)
- SLC66A2 (solute carrier family 66 member 2)
- STARD7 (StAR related lipid transfer domain containing 7)
- TIPE3 (TNF alpha induced protein 8 like 3)
- TMEM41B (transmembrane protein 41B)
- TRIAP1 (TP53 regulated inhibitor of apoptosis 1)
- TRPC5 (transient receptor potential cation channel subfamily C member 5)
- VAT1 (vesicle amine transport 1)
- VMP1 (vacuole membrane protein 1)
- VPS13A (vacuolar protein sorting 13 homolog A)
- VPS13C (vacuolar protein sorting 13 homolog C)
- XKR4 (XK related 4)
- XKR7 (XK related 7)
- XKR8 (XK related 8)
